# McCune Albright syndrome

Organism: Danio rerio
Source: Alliance of Genome Resources disease annotations
Evidence codes: IEA electronic annotation

A syndrome that is characterized by polyostotic fibrous dysplasia, precocious puberty, and café-au-lait spots and has material basis in spontaneous post zygotic missense mutation at ARG201 or Gln227 of the GNAS gene during embryogenesis.

Associated genes (19):
- gnai2a (G protein subunit alpha i2a): implicated via orthology, IEA based on GPA1 (Sce)
- gnav1 (guanine nucleotide binding protein (G protein) alpha v1): implicated via orthology, IEA based on GPA1 (Sce)
- gna15.1 (G protein subunit alpha 15, tandem duplicate 1): implicated via orthology, IEA based on GPA1 (Sce)
- gnao1a (G protein subunit alpha o1a): implicated via orthology, IEA based on GPA1 (Sce)
- gnal (G protein subunit alpha L): implicated via orthology, IEA based on GPA1 (Sce)
- gnai3 (G protein subunit alpha i3): implicated via orthology, IEA based on GPA1 (Sce)
- gnat2 (G protein subunit alpha transducin 2): implicated via orthology, IEA based on GPA1 (Sce)
- igfbp3 (insulin like growth factor binding protein 3): marker via orthology, IEA based on IGFBP3 (Hsa)
- gnao1b (G protein subunit alpha o1b): implicated via orthology, IEA based on GPA1 (Sce)
- gnas (GNAS complex locus): implicated via orthology, IEA based on GNAS (Hsa), GPA1 (Sce)
- gnat1 (G protein subunit alpha transducin 1): implicated via orthology, IEA based on GPA1 (Sce)
- gna13a (G protein subunit alpha 13a): implicated via orthology, IEA based on GPA1 (Sce)
- gnaia (guanine nucleotide binding protein (G protein), alpha inhibiting activity polypeptide a): implicated via orthology, IEA based on GPA1 (Sce)
- gna14 (G protein subunit alpha 14): implicated via orthology, IEA based on GPA1 (Sce)
- gna13b (G protein subunit alpha 13b): implicated via orthology, IEA based on GPA1 (Sce)
- gnai1 (G protein subunit alpha i1): implicated via orthology, IEA based on GPA1 (Sce)
- gna15.2 (G protein subunit alpha 15, tandem duplicate 2): implicated via orthology, IEA based on GPA1 (Sce)
- gnai2b (G protein subunit alpha i2b): implicated via orthology, IEA based on GPA1 (Sce)
- gna12a (G protein subunit alpha 12a): implicated via orthology, IEA based on GPA1 (Sce)

Identifier: DOID:1858
Synonyms: Albright's disease; Albright's disease of bone; Albright's syndrome; Albright's syndrome with precocious puberty; Albright-Mccune-Sternberg syndrome; Albright-Sternberg syndrome
Parent terms: is a autosomal genetic disease; is a syndrome; is a Fibrous Dysplasia of Bone
